GO term: negative regulation of microglial cell mediated cytotoxicity
Species: Bos taurus
Database: Gene Ontology annotations
Description: Any process that stops, prevents or reduces the frequency, rate or extent of microglial cell mediated cytotoxicity.
Identifier: GO:1904150
Synonyms: down regulation of microglial cell mediated cytotoxicity; down-regulation of microglial cell mediated cytotoxicity; downregulation of microglial cell mediated cytotoxicity
Parent terms: is a negative regulation of leukocyte mediated cytotoxicity; is a negative regulation of myeloid leukocyte mediated immunity; is a regulation of microglial cell mediated cytotoxicity
Regulates: negatively regulates microglial cell mediated cytotoxicity
Aspect: biological process
Evidence codes: IEA electronic annotation; ISS sequence or structural similarity

Genes annotated directly (1):
- CX3CR1 (C-X3-C motif chemokine receptor 1): involved in, ISS; IEA
